GO term: adrenal gland development
Species: Mus musculus
Database: Gene Ontology annotations
Description: The process whose specific outcome is the progression of the adrenal gland over time, from its formation to the mature structure. This gland can either be a discrete structure located bilaterally above each kidney, or a cluster of cells in the head kidney that perform the functions of the adrenal gland. In either case, this organ consists of two cells types, aminergic chromaffin cells and steroidogenic cortical cells.
Identifier: GO:0030325
Parent terms: is a gland development; part of endocrine system development
Child terms with annotated genes: adrenal cortex development (3); adrenal chromaffin cell differentiation (2)
Aspect: biological process
Evidence codes: IBA biological aspect of ancestor; IEA electronic annotation; IGI genetic interaction; IMP mutant phenotype; ISO sequence orthology; ISS sequence or structural similarity

Genes annotated directly (22):
- Crhr1 (corticotropin releasing hormone receptor 1): involved in, IMP PMID:9655498
- Pbx1 (pre B cell leukemia homeobox 1): acts upstream of or within, IMP (results in development of adrenal gland) PMID:14595835
- Insr (insulin receptor): involved in, IGI with Igf1r PMID:23300479
- Nr5a1 (nuclear receptor subfamily 5, group A, member 1): acts upstream of or within, IGI with Nr0b1 (results in development of adrenal gland) PMID:11796523; IMP PMID:11796523; IMP (results in development of adrenal cortex) PMID:16176945; IMP PMID:21820362
- Cited2 (Cbp/p300-interacting transactivator, with Glu/Asp-rich carboxy-terminal domain, 2): acts upstream of or within, IMP (results in development of embryo) PMID:11694877; IMP (results in development of adrenal gland) PMID:15615595
- Stra6 (stimulated by retinoic acid gene 6): involved in, ISO
- Pdgfrb (platelet derived growth factor receptor, beta polypeptide): acts upstream of or within, IGI with Pdgfra PMID:19056881 | involved in, IEA
- Arid5b (AT-rich interaction domain 5B): acts upstream of or within, IMP (results in development of adrenal gland) PMID:11483573
- Cdkn1c (cyclin dependent kinase inhibitor 1C): acts upstream of or within, IMP PMID:19276117
- Nr3c1 (nuclear receptor subfamily 3, group C, member 1): acts upstream of or within, IMP (results in development of adrenal gland) PMID:7628695
- Smad3 (SMAD family member 3): involved in, ISO; IEA
- Wt1 (WT1 transcription factor): involved in, IMP PMID:10101119; ISO
- Apoa1 (apolipoprotein A-I): acts upstream of or within, IMP PMID:8647961
- Nr0b1 (nuclear receptor subfamily 0, group B, member 1): acts upstream of or within, IGI with Nr5a1 (results in development of adrenal gland) PMID:11796523 | involved in, IBA; IEA; ISO
- Ly6e (lymphocyte antigen 6 family member E): acts upstream of or within, IMP (results in development of adrenal gland) PMID:11784869
- Mdk (midkine): involved in, ISS; ISO; IEA
- Smad2 (SMAD family member 2): involved in, ISO
- Crh (corticotropin releasing hormone): acts upstream of or within, IMP PMID:10861000
- Pdgfra (platelet derived growth factor receptor, alpha polypeptide): acts upstream of or within, IGI with Pdgfrb PMID:19056881 | involved in, IEA
- Hmga2 (high mobility group AT-hook 2): acts upstream of or within, IMP (results in development of adrenal gland) PMID:7958830
- Nf1 (neurofibromin 1): acts upstream of or within, IMP (results in development of adrenal medulla) PMID:16906226
- Igf1r (insulin-like growth factor I receptor): involved in, IGI with Insr PMID:23300479

Genes annotated directly: involved in, IEA (6):
- Cyp11b2 (cytochrome P450, family 11, subfamily b, polypeptide 2)
- Dkk3 (dickkopf WNT signaling pathway inhibitor 3)
- Smad4 (SMAD family member 4)
- Tspo (translocator protein)
- Wnt11 (WNT family member 11)
- Wnt4 (WNT family member 4)

Further genes annotated to more specific terms (3):
- Armc5 (armadillo repeat containing 5)
- Ascl1 (achaete-scute family bHLH transcription factor 1)
- Insm1 (insulinoma-associated 1)
